# CG4613

Organism: Drosophila melanogaster
Source: FlyEnrichr library GO Biological Process 2018
Set type: genes annotated to a Gene Ontology biological process

Genes (142):
- amon (amontillado)
- Ance (Angiotensin converting enzyme)
- ApepP (Aminopeptidase P)
- Bace (beta-site APP-cleaving enzyme)
- CalpA (Calpain-A)
- CalpB (Calpain-B)
- CG10104 (uncharacterized protein)
- CG10469 (uncharacterized protein)
- CG10587 (uncharacterized protein)
- CG10663 (uncharacterized protein)
- CG11192 (uncharacterized protein)
- CG11313 (uncharacterized protein)
- CG11529 (uncharacterized protein)
- CG11626 (uncharacterized protein)
- CG11668 (uncharacterized protein)
- CG11670 (uncharacterized protein)
- CG11771 (uncharacterized protein)
- CG12133 (uncharacterized protein)
- CG12163
- CG12256 (uncharacterized protein)
- CG12374 (uncharacterized protein)
- CG12951 (uncharacterized protein)
- CG1299 (uncharacterized protein)
- CG14227 (uncharacterized protein)
- CG14820 (uncharacterized protein)
- CG16998 (uncharacterized protein)
- CG17283 (uncharacterized protein)
- CG17404 (uncharacterized protein)
- CG17633 (uncharacterized protein)
- CG18179 (uncharacterized protein)
- CG18180 (uncharacterized protein)
- CG18478 (uncharacterized protein)
- CG18493 (uncharacterized protein)
- CG18735 (uncharacterized protein)
- CG2111 (uncharacterized protein)
- CG2493 (uncharacterized protein)
- CG2915 (uncharacterized protein)
- CG30025 (uncharacterized protein)
- CG30031 (uncharacterized protein)
- CG30082 (uncharacterized protein)
- CG30083 (uncharacterized protein)
- CG30088 (uncharacterized protein)
- CG30287 (uncharacterized protein)
- CG30288 (uncharacterized protein)
- CG30289 (uncharacterized protein)
- CG30371 (uncharacterized protein)
- CG3107 (uncharacterized protein)
- CG3108 (uncharacterized protein)
- CG3117 (uncharacterized protein)
- CG31233 (uncharacterized protein)
- CG31265 (uncharacterized protein)
- CG31266 (uncharacterized protein)
- CG31821 (uncharacterized protein)
- CG31926 (uncharacterized protein)
- CG31928 (uncharacterized protein)
- CG32147 (uncharacterized protein)
- CG32269 (uncharacterized protein)
- CG32374 (uncharacterized protein)
- CG32379 (uncharacterized protein)
- CG32473 (uncharacterized protein)
- CG32523 (uncharacterized protein)
- CG33225 (uncharacterized protein)
- CG33226 (uncharacterized protein)
- CG33461 (uncharacterized protein)
- CG33462 (uncharacterized protein)
- CG3355 (uncharacterized protein)
- CG34409 (uncharacterized protein)
- CG3589 (uncharacterized protein)
- CG3700 (uncharacterized protein)
- CG3795 (uncharacterized protein)
- CG3916 (uncharacterized protein)
- CG42264 (uncharacterized protein)
- CG43335 (uncharacterized protein)
- CG43336 (uncharacterized protein)
- CG4408 (uncharacterized protein)
- CG4467 (uncharacterized protein)
- CG4477 (uncharacterized protein)
- CG4572 (uncharacterized protein)
- CG4678 (uncharacterized protein)
- CG4793 (uncharacterized protein)
- CG4914 (uncharacterized protein)
- CG5860 (uncharacterized protein)
- CG5863 (uncharacterized protein)
- CG6041 (uncharacterized protein)
- CG6048 (uncharacterized protein)
- CG6071 (uncharacterized protein)
- CG6168 (uncharacterized protein)
- CG6865 (uncharacterized protein)
- CG7025 (uncharacterized protein)
- CG7142 (uncharacterized protein)
- CG7829 (uncharacterized protein)
- CG8329 (uncharacterized protein)
- CG8586 (uncharacterized protein)
- CG8945 (uncharacterized protein)
- CG8952 (uncharacterized protein)
- CG9372 (uncharacterized protein)
- CG9673 (uncharacterized protein)
- CG9676 (uncharacterized protein)
- CG9806 (uncharacterized protein)
- ClpX (Caseinolytic protease chaperone subunit)
- CtsL1 (Cathepsin L1)
- CtsL3 (Cathepsin L3)
- Damm (Death associated molecule related to Mch2 caspase)
- Dredd (Death related ced-3/Nedd2-like caspase)
- gd (gastrulation-defective)
- Jon25Bi (Jonah 25Bi)
- Jon44E (Jonah 44E)
- Jon65Aii (Jonah 65Aii)
- Jon65Aiii (Jonah 65Aiii)
- Jon65Aiv (Jonah 65Aiv)
- Jon99Ciii (Jonah 99Ciii)
- Jon99Fii (Jonah 99Fii)
- l(2)k05911 (lethal (2) k05911)
- Mmp2 (Matrix metalloproteinase 2)
- MP1 (Melanization Protease 1)
- Nct (Nicastrin)
- ndl (nudel)
- Nep1 (Neprilysin 1)
- Pgcl (Pepsinogen C-like)
- Phae1 (Phaedra 1)
- Phae2 (Phaedra 2)
- pip (pipe)
- ptc (patched)
- rho-5 (rhomboid-5)
- rho-7 (rhomboid-7)
- Semp1 (Seminal metalloprotease-1)
- Sems (Seminase)
- Send1 (Spermathecal endopeptidase 1)
- snk (snake)
- sol (small optic lobes)
- Sp7 (Serine protease 7)
- SPE (Spatzle-Processing Enzyme)
- Spp (Signal peptide peptidase)
- SppL (Signal peptide peptidase-like)
- Tasp1 (Taspase 1)
- tld (tolloid)
- tok (tolkin)
- TppII (Tripeptidyl-peptidase II)
- Ufd1 (Ubiquitin fusion-degradation 1-like)
- Ulp1 (Ulp1)
- wbl (windbeutel)
- zetaTry (zetaTrypsin)
